# germ cell physiology variant

Organism: Caenorhabditis elegans
Source: WormEnrichr library Phenotype AutoRIF
Set type: genes linked to the term through PubMed papers that mention both

Genes (14):
his-71, htz-1, htas-1, sol-2, sol-1, set-1, clh-3, his-72, cpar-1, hpl-1, hpl-2, hcp-3, sep-1, glr-1
